FMN biosynthetic process
Mus musculus, Gene Ontology annotations

The chemical reactions and pathways resulting in the formation of FMN, the oxidized form of flavin mononucleotide (riboflavin 5'-(dihydrogen phosphate)), which acts as a coenzyme for a number of oxidative enzymes including NADH dehydrogenase.

Identifier: GO:0009398
Synonyms: FMN anabolism; FMN biosynthesis; FMN formation; FMN synthesis
Parent terms: is a ribonucleoside monophosphate biosynthetic process; is a ribonucleotide biosynthetic process; is a flavin-containing compound biosynthetic process; is a FMN metabolic process
Aspect: biological process
Evidence codes: IBA biological aspect of ancestor; IEA electronic annotation

Genes annotated directly (1):
- Rfk (riboflavin kinase): involved in, IEA; IBA
